Organism: Drosophila melanogaster
Source: Alliance of Genome Resources curated wild-type expression

Genes expressed here (4):
- MFS12 (Major Facilitator Superfamily Transporter 12): (embryonic stage 10, RNA in situ) PMID:18255354; (embryonic stage 13, RNA in situ) PMID:18255354; 3 more
- mthl9 (methuselah-like 9): (embryonic stage 15, RNA in situ) PMID:22711569; (embryonic stage 14, RNA in situ) PMID:22711569; 2 more
- bbg (big bang): (embryonic stage 16, in situ reporter) PMID:16423565; (embryonic stage 17, in situ reporter) PMID:16423565
- Egfr (Epidermal growth factor receptor): (embryonic stage, RNA in situ) PMID:1674921

Further genes annotated to more specific terms (7):
Abd-B en lncRNA:iab8 mir-iab-8 rpr Ten-a Wnt2

Structure: embryonic telson
Any telson of the embryo.
Identifier: FBbt:00000184
Parent terms: is a telson; part of embryonic abdomen
Child terms with annotated genes: embryonic abdominal segment 9 (7)
